Transcription factor: SOX9 (SRY-box transcription factor 9)
Species: Homo sapiens
Database: ChEA3 tissue library, prostate
Content: genes co-expressed with the factor in samples of this tissue

Co-expressed genes (300):
RUNX1, PPP1R1B, SLC22A23, SATB1, CDC50B, CREB3L1, TBC1D8, KIF13B, TMEM63A, AMPD3, RIN2, ZFP36, INSR, BCL3, GNE, FMN1, CSGALNACT1, TMC5, IKBKB, IRS1, HIVEP3, RALGAPA2, MYO9B, SUSD6, CEBPD,
LPAR6, LRCH1, FBXO32, STEAP4, IL4R, CBLB, TANC2, THSD4, FARP1, NPAS2, B3GAT1, SIK3, WNK2, ZNF516, ENTREP1, KCNN4, UBR4, BACE2, DNHD1, TEP1, ETV6, ZFC3H1, MAML2, ME3, FAM120B,
SERPINA3, VPS13D, NFATC2, CYTH1, NFIB, TSPOAP1, FRMD4A, PRKCH, DNAH1, AFDN, SLC23A2, SLC2A10, TEAD3, CRACR2A, JUNB, CUX2, SFSWAP, PER2, OBSL1, MAPK8IP3, BHLHE40, LUC7L, SOCS2, ZFP36L2, FOSL2,
FNIP2, MTMR3, ITPR2, PLEKHM1P1, PLXNB1, IGF1R, AGAP1, SIPA1L3, CPAMD8, SORL1, VMP1, FOXO1, SYNE2, URB1, NDRG1, LRP1, AKNA, SRC, ARHGEF38, ZNF469, SDK2, RBM33, YPEL2, PHF21B, MED13L,
KANK1, MACF1, PRKY, PRKD2, CRYBG1, UTY, KIAA1217, NFATC1, SLC27A1, ARID5B, TCF7L2, COL27A1, SLC8B1, AKAP13, TSC22D1, LENG8, SPTBN1, EP400, TRAPPC12, TSNARE1, MAP3K5, KLF3, PSMG4, AFF1, HDAC4,
AHNAK, CREBBP, RUFY3, RNF213, PML, STON1, RP11-274B21.1, EVA1C, MLLT6, IGFBP5, USP36, CA5B, RBM47, NECTIN2, SEMA4C, GSAP, GTPBP1, NATD1, ALMS1, SMG1, SOCS3, INO80D, KDM4B, STAT6, CYTH2,
SH3YL1, XBP1, NCOR2, SOX13, MYO9A, SIX1, TFCP2, FOS, TNFSF10, ITPRIPL2, OGT, THBS1, SHANK2, SNRNP70, GAS7, ZC3H7B, CRTC3, ADAMTS9, SH2D3A, CBFA2T3, PLEKHM1, RIN3, MTMR10, SLC12A4, NEDD9,
DUSP1, CFLAR, EPHB6, TNS1, BAZ2B, EP300, GPATCH8, RP11-1212A22.1, BCL2L2, CLASP1, PCDHGB7, EPAS1, MZF1, TFEB, PPM1B, STARD13, ARHGAP26, KMT2B, BRWD3, HECTD4, TMEM178B, KANSL1, ZNF655, NOL4L, CHD2,
FURIN, BCL6, MARF1, CHN2, SRRM2, SNED1, TRIM2, DMWD, CIITA, ARID1B, ETS2, USP31, ATXN1, RAB11FIP1P1, ACSS1, HDAC7, ARHGEF7, ITGAX, DLGAP4, RPRD1B, ZNF407, KDM5D, BCAM, KLF4, RGPD5,
TP53BP1, ERC1, TSPYL5, KMT2D, CPNE4, MDN1, ZNF704, ABCA5, ZNF292, PGS1, APOL6, PLAGL1, ANKLE2, MTUS1, GRAMD4, FRMD4B, SHB, SYMPK, POLR3E, NSUN7, HEXD, CCSER1, SEPTIN9, CSRNP1, BCL2,
CHD9, MAU2, TNC, NCKAP5L, DDX17, ELAPOR1, ITPR1, SMG1P3, DENND2B, ANKRD50, RAPGEF2, DACH1, PLA2R1, ARGLU1, PDE8B, CACNA1C, FOXP1, CRAMP1, GABBR1, CALCOCO1, OFD1, WNT5B, CRY2, KCTD10, CORO7,
DOCK9, BACH1, JMJD1C, PNRC1, SMG1P1, STAG3L5P, WWTR1, CEACAM19, RFFL, DEPP1, CHRD, BLTP1, RREB1, KHNYN, CTDSP2, COL22A1, KIF13A, NPIPB5, ZFP3, SPRY1, UTRN, HOMER2, VPS36, REC8, IKZF2
